Gene set: 15208663-Table1
Species: Homo sapiens
Database: Harmonizome dataset GeneSigDB Published Gene Signatures
Study: PMID:15208663
Link: http://genesigdb.org/genesigdb/signaturedetail.jsp?signatureId=15208663-Table1
Set type: PubMedID
Association: gene-PubMedID associations by PubMedID of publication reporting gene signature
Measurement: association by data aggregation

Genes (31):
MMP12, NUMA1, FCER1G, SLC15A3, MUC5AC, RHOD, GALNT5, PBK, MTA2, CD14, TNFSF13B, TRIM15, AGR2, C1QB, SLA, NUTF2, GNLY, NUCB2, DNAJC1, SECTM1, IFI30, DUSP14, B4GALT1, CCL4, IFNW1,
RPL22L1, EIF5A, MUC1, PLA2G2A, MT2A, APOE
